# renal neoplasm

Organism: Homo sapiens
Source: Harmonizome dataset HPO Gene-Disease Associations
Set type: phenotype
Association: gene-phenotype associations by mapping disease genes to disease phenotypes
Measurement: association by data aggregation

Tumors or cancers of the KIDNEY. (Experimental Factor Ontology, EFO_0003865)

Genes (71):
AAGAB, AKT1, APC, AXIN2, BAX, BMPER, BMPR1A, BRCA2, BUB1, BUB1B, BUB3, CDC73, CDKN1B, CDKN1C, CEP57, COL14A1, CTNNB1, DCC, DIS3L2, EP300, EPCAM, FGFR3, FH, FLCN, FN1,
GPC3, GPC4, H19, HDAC4, HNF1A, IGF2, KCNQ1OT1, KLLN, KRAS, LRRFIP2, MCC, MET, MLH1, MLH3, MSH2, MSH6, NOD2, NRAS, NSD1, OGG1, PALB2, PDGFRL, PIK3CA, PMS1, PMS2,
POU6F2, PRCC, PTEN, PTPN12, PTPRJ, RAD54B, RNF139, SDHB, SDHC, SDHD, SLC49A4, STK11, TFE3, TGFBR2, TP53, TRIM37, TSC1, TSC2, VHL, WRN, WT1

Link: http://compbio.charite.de/hpoweb/showterm?id=HP:0009726
